Phenotype: increased cell population proliferation in posterior region
Species: Xenopus laevis
Database: Xenbase phenotype annotations
Description: An increased occurrence of cell population proliferation in posterior region.
Identifier: XPO:0136519

Genes whose perturbation gives this phenotype (2):
- lif.L (LIF, interleukin 6 family cytokine L homeolog): mRNA injection PMID:30578761
- lif.S (LIF, interleukin 6 family cytokine S homeolog): mRNA injection PMID:30578761
